# Increased Cell Death MP:0012556

Organism: Mus musculus
Source: Enrichr library MGI Mammalian Phenotype Level 4 2024
Set type: genes associated with a phenotype
Resource: http://www.informatics.jax.org/

Genes (25):
- Dctn6 (dynactin 6)
- Ddrgk1 (DDRGK domain containing 1)
- Dnajb9 (DnaJ heat shock protein family (Hsp40) member B9)
- Exoc2 (exocyst complex component 2)
- Gmnc (geminin coiled-coil domain containing)
- Irf9 (interferon regulatory factor 9)
- Med20 (mediator complex subunit 20)
- Orc6 (origin recognition complex, subunit 6)
- Pi4ka (phosphatidylinositol 4-kinase alpha)
- Pold2 (polymerase (DNA directed), delta 2, regulatory subunit)
- Polr1a (polymerase (RNA) I polypeptide A)
- Polr1d (polymerase (RNA) I polypeptide D)
- Prpf4b (pre-mRNA processing factor 4B)
- Rev3l (REV3 like, DNA directed polymerase zeta catalytic subunit)
- Ripk1 (receptor (TNFRSF)-interacting serine-threonine kinase 1)
- Sars1 (seryl-tRNA synthetase 1)
- Snapc2 (small nuclear RNA activating complex, polypeptide 2)
- Sod2 (superoxide dismutase 2, mitochondrial)
- Stip1 (stress-induced phosphoprotein 1)
- Tlr4 (toll-like receptor 4)
- Tmx2 (thioredoxin-related transmembrane protein 2)
- Tubgcp4 (tubulin, gamma complex component 4)
- WASH2P
- Wdr62 (WD repeat domain 62)
- Xpo4 (exportin 4)
